Organism: Homo sapiens
Source: miEAA, TransmiR Transcription factors precursor

microRNAs (3):
hsa-mir-10396a, hsa-mir-3648-2, hsa-mir-663a

microRNA set: PARP1
